Organism: Homo sapiens
Source: Harmonizome dataset Rummagene Transcription Factor Associations 2026
Set type: transcription factor
Association: gene-transcription factor associations from automated text-mining of biomedical literature
Measurement: association by text-mining

Genes (34):
CD34, CD36, CD63, CLC, CPVL, CSTA, CTSG, CTSL, CYBB, ENO2, ERG, FBP1, FCER1G, FCN1, FOXO1, GBP4, HNMT, IFI30, LGALS3, LSP1, LYZ, MNDA, OPTN, PALM2AKAP2, PROM1,
RBPMS, S100A8, S100A9, SERPINB10, SERPINB9, SRGN, TMEM263, TMT1B, UBASH3B

Gene list: PMC11647701-JHA2-5-1243-s012.xlsx-RUNX1-SWOG27_Discovery_Cohort_RUNX1
Study: PMC11647701
